VSIG2 (Homo sapiens): relations recorded in MSigDB transcription factor motif sets

VSIG2 has its expression controlled by DBP; FOXA1; FOXO1; FOXO3; FOXO4; GTF2A1; GTF2A2; MAZ; PAX4; SPI1.